Set: Ehrlichiosis
Species: Homo sapiens
Database: Enrichr library Rare Diseases GeneRIF ARCHS4 Predictions
Set type: genes associated with a disease
Resource: https://www.ncbi.nlm.nih.gov/gene/about-generif

Genes (200):
ABTB1, ACSL1, ADA2, ADAM8, ADGRE2, ADGRE5, ADORA2A, ALOX5, AMPD3, AOAH, AP5B1, APOBR, AQP9, ARAP1, ARHGAP27, ARHGAP30, ARHGAP4, ARHGAP45, ARHGEF2, ARRB2, BCL3, C3AR1, C5AR1, CCR1, CCR5,
CD14, CD163, CD300LB, CD4, CD53, CD68, CEACAM3, CEBPB, CFP, CHST11, CHST15, CLEC4E, COTL1, CSF1R, CSF2RB, CTSS, CTSZ, CYBA, CYBB, CYTH1, CYTH4, DOCK2, DOK3, DPEP2, EFHD2,
EHBP1L1, EHD1, ELF4, ELL, EMILIN2, EVI2B, FCER1G, FCGRT, FERMT3, FGR, FMNL1, FPR1, FPR2, GBP2, GMIP, GNAI2, GPR84, GPSM3, GRAMD1A, GRK2, GRN, HCK, HCLS1, HK3, HLA-A,
HLA-B, HLA-E, HRH2, IFI30, IFNGR2, IL10RA, IL17RA, IL6R, IRF5, ITGAM, ITGAX, LAPTM5, LCP1, LCP2, LGALS9, LILRA1, LILRA6, LILRB1, LILRB2, LILRB3, LILRB4, LITAF, LRRC25, LSP1, LYN,
MAN2B1, MAP2K3, MAPKAPK2, MGAT1, MPEG1, MX2, MYD88, MYO1F, MYO9B, NADK, NCF1, NCF1B, NCF1C, NCF2, NCF4, NFAM1, NFKB2, NINJ1, NLRC4, NOD2, NPL, OGFR, OGFRL1, OSCAR, P2RY13,
PFKFB3, PIK3AP1, PIK3R5, PILRA, PLAUR, PLBD1, PLCB2, PLEKHO1, PLEKHO2, PPM1M, PPP1R18, PRKCD, PSAP, PTAFR, PTPN6, PTPRJ, RAPGEF1, RELB, RELT, RHOG, RIN3, RNF149, RNF19B, RPS6KA1, SBNO2,
SECTM1, SH3BP1, SHKBP1, SIGLEC1, SIGLEC14, SIGLEC5, SIGLEC9, SIRPA, SIRPB1, SIRPB2, SLC11A1, SLC15A3, SLC43A2, SMAP2, SPI1, SQOR, STAT6, STK40, STX11, STXBP2, TBXAS1, TCIRG1, TGFB1, THEMIS2, TLR1,
TLR2, TLR4, TLR8, TMEM127, TNFAIP2, TNFRSF10C, TNFRSF14, TNFRSF1B, TNFSF13, TNIP1, TOM1, TREM1, TRIM25, TYMP, TYROBP, UNC93B1, VASP, VAV1, VSIR, WAS, WIPF1, ZC3H12A, ZDHHC18, ZNF710, ZYX
